Gene set: wash complex
Organism: Homo sapiens
Source: Harmonizome dataset COMPARTMENTS Text-mining Protein Localization Evidence Scores
Set type: cellular component
Association: protein-cellular component associations from automated text-mining of biomedical literature
Measurement: association by text-mining
A protein complex that localizes at the surface of endosomes, where it recruits and activates the Arp2/3 complex to induce actin polymerization. In human, the WASH complex is composed of F-actin-capping protein subunits alpha and beta, WASH1, FAM21, KIAA1033, KIAA0196 and CCDC53. (Gene Ontology, GO_0071203)

Genes (21):
- WASHC1 (WASH complex subunit 1)
- WASH7P (WASP family homolog 7, pseudogene)
- WASH6P (WASP family homolog 6, pseudogene)
- WASHC5 (WASH complex subunit 5)
- VPS35 (VPS35 retromer complex component)
- ANKRD50 (ankyrin repeat domain 50)
- DNAJC13 (DnaJ heat shock protein family (Hsp40) member C13)
- VPS29 (VPS29 retromer complex component)
- ENTR1 (endosome associated trafficking regulator 1)
- FKBP15 (FKBP prolyl isomerase family member 15)
- ATG9A (autophagy related 9A)
- ANKRD27 (ankyrin repeat domain 27)
- SNX1 (sorting nexin 1)
- ANXA7 (annexin A7)
- WAS (WASP actin nucleation promoting factor)
- RAE1 (ribonucleic acid export 1)
- TYRP1 (tyrosinase related protein 1)
- ATP7A (ATPase copper transporting alpha)
- SERPINE2 (serpin family E member 2)
- IGF2R (insulin like growth factor 2 receptor)
- SNX27 (sorting nexin 27)
